Organism: Homo sapiens
Source: Harmonizome dataset GeneRIF Biological Term Annotations
Set type: biological term
Association: gene-biological term associations from literature-supported statements describing functions of genes
Measurement: association by literature curation

Genes (13):
- IFIH1 (interferon induced with helicase C domain 1)
- IFNA1 (interferon alpha 1)
- IFNL1 (interferon lambda 1)
- IFNL2 (interferon lambda 2)
- IFNL3 (interferon lambda 3)
- IL6 (interleukin 6)
- JAK2 (Janus kinase 2)
- NFKB1 (nuclear factor kappa B subunit 1)
- RIGI (RNA sensor RIG-I)
- STAT1 (signal transducer and activator of transcription 1)
- STAT3 (signal transducer and activator of transcription 3)
- TLR7 (toll like receptor 7)
- TMPRSS2 (transmembrane serine protease 2)

Gene list: metapneumovirus
